# Retinal Dystrophy, Optic Nerve Edema, Splenomegaly, Anhidrosis, and Migraine Headache Syndrome

Organism: Homo sapiens
Source: Rat Genome Database disease ontology annotations
Evidence codes: IAGP association of genotype and phenotype

An autosomal dominant disorder in which affected individuals present in childhood with reduced vision associated with papilledema and low-grade ocular inflammation. Patients also show anhidrosis, as well as splenomegaly and mild pancytopenia.

Genes annotated directly (1):
- ALPK1 (alpha kinase 1): IAGP from ClinVar; IAGP from OMIM; IAGP from ClinVar PMID:25741868; 1 more

Identifier: DOID:9005477
Synonyms: ALPK1-RELATED CONDITION; ROSAH; ROSAH SYNDROME; splenomegaly, cytopenia, and vision loss
Parent terms: is a anhidrosis; is a optic nerve disease; is a syndrome; is a migraine; is a fundus dystrophy; is a Splenomegaly
